# yellow nail syndrome

Organism: Danio rerio
Source: Alliance of Genome Resources disease annotations
Evidence codes: IEA electronic annotation

A syndrome that is characterized by an accumulation of protein-rich fluid (lymph) in the soft layers of tissue under the skin resulting in pleural effusions, lymphedema (due to lymphatic hypoplasia) and yellow dystrophic nails hat lack a cuticle, grow slowly, and are loose or detached.

Associated genes (2):
- celsr1a (cadherin EGF LAG seven-pass G-type receptor 1a): implicated via orthology, IEA based on CELSR1 (Hsa)
- celsr1b (cadherin EGF LAG seven-pass G-type receptor 1b): implicated via orthology, IEA based on CELSR1 (Hsa)

Identifier: DOID:0050468
Synonyms: lymphedema and yellow nails; YNS
Parent terms: is a pigmentation disease; is a syndrome; is a lymphedema; is a Malformed Nails
